Set: cgmp
Organism: Homo sapiens
Source: Harmonizome dataset GeneRIF Biological Term Annotations
Set type: biological term
Association: gene-biological term associations from literature-supported statements describing functions of genes
Measurement: association by literature curation

Genes (36):
- GP1BA (glycoprotein Ib platelet subunit alpha)
- NPPB (natriuretic peptide B)
- VASP (vasodilator stimulated phosphoprotein)
- ACE (angiotensin I converting enzyme)
- SFRP2 (secreted frizzled related protein 2)
- ABCC4 (ATP binding cassette subfamily C member 4 (PEL blood group))
- SLC22A7 (solute carrier family 22 member 7)
- GNAZ (G protein subunit alpha z)
- PDE6G (phosphodiesterase 6G)
- KDR (kinase insert domain receptor)
- PRKG1 (protein kinase cGMP-dependent 1)
- AQP1 (aquaporin 1 (Colton blood group))
- MAPT (microtubule associated protein tau)
- RS1 (retinoschisin 1)
- WNT5A (Wnt family member 5A)
- CCDC80 (coiled-coil domain containing 80)
- PTGS2 (prostaglandin-endoperoxide synthase 2)
- PDE5A (phosphodiesterase 5A)
- NOS2 (nitric oxide synthase 2)
- PDE1B (phosphodiesterase 1B)
- RPSA (ribosomal protein SA)
- PDE11A (phosphodiesterase 11A)
- RAPGEF3 (Rap guanine nucleotide exchange factor 3)
- GUCY1A2 (guanylate cyclase 1 soluble subunit alpha 2)
- KCNMB1 (potassium calcium-activated channel subfamily M regulatory beta subunit 1)
- NPR2 (natriuretic peptide receptor 2)
- PRKG2 (protein kinase cGMP-dependent 2)
- CNGA3 (cyclic nucleotide gated channel subunit alpha 3)
- ABCG2 (ATP binding cassette subfamily G member 2 (JR blood group))
- GH1 (growth hormone 1)
- VEGFA (vascular endothelial growth factor A)
- ABCC5 (ATP binding cassette subfamily C member 5)
- HNRNPA1 (heterogeneous nuclear ribonucleoprotein A1)
- PDE3A (phosphodiesterase 3A)
- BRAF (B-Raf proto-oncogene, serine/threonine kinase)
- NPPA (natriuretic peptide A)
